Organism: Homo sapiens
Source: miEAA, GO Annotations mature

microRNAs (2):
- hsa-miR-214-3p
- hsa-miR-196a-5p

microRNA set: negative regulation of lamellipodium assembly (GO:0010593)
